Relations of Homo sapiens AGTR1 in MSigDB transcription factor motif sets, through Pathway Commons

AGTR1 has its expression controlled by MEIS1.